Organism: Homo sapiens
Source: Enrichr library DisGeNET
Set type: genes associated with a disease
Resource: https://www.disgenet.org

Genes (739):
SEPTIN2, SEPTIN4, SEPTIN7, A2M, ABCC1, ABCC3, ACHE, ACTB, ACTN1, ACTN4, ACVR1, ADAR, ADARB1, ADH1A, ADH1B, ADH1C, ADH4, ADH6, ADM, AHSA1, AIF1, AIFM1, AIMP2, AKAP12, AKR1A1,
AKR1B1, AKR1C3, AKR7A2, AKT1, ALDH1L1, ALK, ALOX5, AMPD1, ANGPT1, ANGPT2, ANXA1, ANXA2, AOX1, AP5Z1, APC, APOD, APOE, APP, APRT, AQP1, AQP4, AR, ARHGAP24, ARHGEF7, ARR3,
ASCC1, ASCL1, ATAD3B, ATM, ATN1, ATP1B2, ATP23, ATP2A2, ATRN, ATRX, AXL, AZIN2, B2M, B3GAT1, BAX, BCCIP, BCL2, BCL2L1, BDH2, BDNF, BIRC5, BIRC7, BLCAP, BMI1, BMP1,
BRAF, BRD2, BSCL2, BSG, BST2, BTRC, C2, C3, CA12, CA9, CACNA1F, CALCR, CALM1, CALM2, CALM3, CALR, CAMTA1, CASP3, CASP9, CASR, CAT, CAV1, CCDC26, CCK, CCL14,
CCL2, CCL5, CCN3, CCND1, CCNT1, CCR5, CD160, CD24, CD248, CD40, CD44, CD46, CD47, CD55, CD59, CD63, CD93, CD99, CDC14B, CDC42, CDCA5, CDH1, CDK2, CDK4, CDK5,
CDK5R1, CDK9, CDKN1A, CDKN1B, CDKN2A, CDKN2B, CDKN3, CETN2, CETN3, CHI3L1, CHPT1, CHST15, CIB1, CIC, CIITA, CITED4, CLU, CNP, CNR1, CNR2, CNTF, CNTN2, COL18A1, COL6A1, COX8A,
CPEB4, CRABP2, CREB1, CRISP2, CRK, CS, CSF2, CSF3, CSF3R, CST3, CSTB, CT55, CTNNA1, CTNNA3, CTSD, CX3CR1, CXADR, CXADRP1, CXCL1, CXCL11, CXCL12, CXCL6, CXCL8, CXCR2, CXCR4,
CYP2D6, CYP4F3, DCTN6, DCX, DECR1, DES, DHDDS, DIRAS1, DKK3, DLL3, DMBT1, DMXL1, DNM1L, DNMT1, DNMT3A, DNMT3B, DSTN, DUT, DVL3, E2F4, EDN1, EDNRA, EDNRB, EFNB1, EFNB2,
EGF, EGFR, EGLN3, EGR1, EIF3A, ELK1, EMC10, EMP3, EPAS1, EPHA2, EPHB2, ERBB2, ERBB3, ERVK-20, ERVW-1, ESR1, ESR2, ETS1, EYA2, EZH1, EZH2, F2RL2, F3, FABP5, FABP7,
FAS, FASLG, FASTK, FCN2, FGF2, FGFR1, FGFR2, FGFR4, FKBP1A, FKBP1AP1, FKBP1AP2, FKBP1AP3, FKBP1AP4, FLI1, FLII, FLT1, FN1, FOLH1, FOLH1B, FOSL1, FOXP3, FPR2, FTO, FUBP1, GADL1,
GAP43, GAPDH, GAST, GATA4, GATA6, GCHFR, GCLC, GDNF, GEM, GFAP, GJA1, GLG1, GNL3, GOLGA4, GOLPH3, GPR162, GRAP2, GRM5, GSN, GSTK1, GSTM1, GSTM3, GSTP1, GSTT1, H2AX,
H3-3A, H3C1, HES1, HES5, HES6, HEY1, HEY2, HFE, HGF, HIF1A, HIPK2, HLA-C, HLA-DRB1, HLA-DRB4, HLA-G, HMMR, HMOX1, HNF4A, HOTAIR, HOXD13, HOXD9, HPGDS, HPSE, HRAS, HRH1,
HRK, HSPA14, HSPA5, HSPD1, HTC2, ICAM1, ID4, IDH1, IDH2, IFI27, IFI35, IFIT1, IFNB1, IFNG, IGF1, IGF1R, IGF2, IGFBP2, IGFBP3, IGFBP4, IL12A, IL13RA2, IL1A, IL1B, IL1RN,
IL4, IL6, ILK, IMP3, ING1, ING4, IRF7, ITIH4, JAK2, KCNA5, KCNH2, KDR, KIAA1549, KIF14, KLF4, KLF6, KLK6, KPNA2, KRAS, LATS1, LATS2, LGALS3, LGALS4, LGI1, LHX9,
LMLN, LOX, LPA, LSM4, LSP1, LTA, MACC1, MAGEA1, MAP2, MAP2K1, MAP2K7, MAPK1, MAPK14, MAPK3, MAPK8, MARCKSL1, MATK, MATN2, MBP, MCL1, MDK, MDM2, MDM4, MELK, MET,
MGMT, MIB1, MIR106A, MIR137, MIR144, MIR17, MIR17HG, MIR184, MIR195, MIR25, MIR3189, MIR328, MIR335, MIR497, MIR542, MKI67, MLC1, MLH1, MLXIPL, MMP1, MMP14, MMP15, MMP16, MMP19, MMP2,
MMP3, MMP7, MMP9, MMRN1, MNAT1, MRC1, MRPL28, MSH2, MSH3, MSH6, MSMB, MST1, MT-CO2, MTG1, MTOR, MUC1, MVP, MXD1, MXD4, MXI1, MYB, MYC, MYCN, NANOG, NAPSA,
NAT2, NBN, NCAM1, NCOA1, NCOA3, NCOA6, NCR1, NDRG1, NDRG2, NEFL, NES, NEU1, NEURL1, NF1, NF2, NFATC3, NFKB1, NGF, NGFR, NKX2-2, NLRP1, NOP53, NOS3, NOTCH1, NOTCH2,
NOVA1, NOX4, NPAS3, NPM1, NPPB, NPY, NR0B2, NR1I3, NRP1, NT5C2, NTF3, NTRK1, NTRK2, NUCLEOLIN, NUP98, NXT1, OLIG2, OSM, P2RX7, P2RY1, P2RY11, P2RY2, P2RY6, PAX5, PAX6,
PCDHGA11, PCNA, PDCD5, PDE3B, PDGFA, PDGFB, PDGFD, PDGFRA, PDIK1L, PDPN, PEA15, PEBP1, PECAM1, PEDS1, PEDS1-UBE2V1, PFKFB3, PGR, PHF20, PHLPP1, PICK1, PID1, PIK3CA, PIK3CB, PIK3CD, PIK3CG,
PIK3R1, PIM1, PITX1, PLA2G10, PLA2G1B, PLA2G2A, PLA2G4A, PLAT, PLAU, PLB1, PLD1, PLD2, PLEC, PLG, PLK5, PLP1, PMS2, POLDIP2, POTEF, POU5F1, PPM1D, PPME1, PPP1R10, PPP1R13L, PPP1R1A,
PPP1R2C, PRDM16, PRDX5, PRKAR1A, PRKCA, PRKDC, PRMT5, PRNP, PRPS1, PRRT2, PRSS55, PSD3, PSEN1, PSMA5, PSMD9, PTEN, PTGER3, PTGES, PTGS2, PTHLH, PTK2, PTN, PTPN11, PTPN13, PTPN6,
PTPRU, PTPRZ1, PVT1, PXN, PYCARD, RAB23, RABGEF1, RAC1, RAF1, RAP1A, RASA1, RASGRF1, RASSF1, RASSF10, RASSF5, RB1CC1, RBP2, RECK, REG1A, RGCC, RGS2, RGS3, RGS4, RGS5, RGS6,
RHOA, RIEG2, RIMS2, RNF19A, ROS1, RPS15, RREB1, RTEL1, RUNX1, S100A13, S100A4, S100B, SAI1, SCG5, SEMA5A, SEMA6A, SERPINE1, SERPINE2, SETD2, SFRP1, SHC3, SIRPA, SKP2, SLC12A9, SLC16A3,
SLC16A4, SLC17A5, SLC1A2, SLC22A3, SLC25A3, SLC2A1, SLC2A14, SLC2A3, SLC5A8, SLC6A12, SLC6A8, SLC7A5, SLCO6A1, SMARCA1, SMARCA2, SMARCA4, SMN1, SMN2, SNCA, SNRPN, SNURF, SOS1, SOX10, SOX11, SOX2,
SOX4, SPAG9, SPARC, SPAST, SPG7, SPHK1, SPHK2, SPINT2, SPP1, SPZ1, SRC, SST, STARD13, STAT3, STAT6, STMN1, STS, STX1A, SUB1, SULT2A1, TAC1, TACR1, TANK, TARBP2, TARBP2P1,
TAT, TBXA2R, TCF4, TCF7L2, TEK, TERC, TERF1, TERF2IP, TERT, TFAP2A, TFB1M, TFB2M, TGFA, TGFB1, TGFB1I1, TGFBI, THBS1, TICAM2, TIMP1, TIMP2, TIMP4, TLE2, TLR9, TM7SF2, TMED7,
TMED7-TICAM2, TMPRSS13, TNC, TNF, TNFRSF10A, TNFRSF11A, TNFRSF6B, TNFSF10, TNKS, TOP2A, TOP2B, TOP3A, TP53, TP73, TPM3, TPX2, TRBV20OR9-2, TRH, TRIM13, TRPV1, TRPV4, TSC1, TSC2, TSC22D1, TSPO,
TUBGCP2, TUBGCP3, TXN, TYMS, UBE2C, UBE2N, UBE2V1, UBQLN1, UPK3B, USP14, USP9X, VAV2, VCAM1, VCAN, VEGFA, VEGFB, VHL, VIM, VPS51, VTN, WIF1, WLS, WNT5B, WT1-AS, XK,
XRCC4, XRCC6P5, YAP1, YEATS4, YWHAZ, ZAP70, ZHX2, ZMYND10, ZNF253, ZNF436, ZNF569, ZNF629, ZNF763, ZNRD2

Set: Astrocytoma
